VINBLASTINE SULFATE
Homo sapiens, Harmonizome dataset DGIdb Drug Targets 2026

Link: https://dgidb.org/results?searchType=drug&searchTerms=VINBLASTINE SULFATE
Set type: drug
Association: protein-drug associations by data aggregation and curation
Measurement: association by data aggregation

Genes (20):
JUN, PAX8, TUBA1C, TUBB2B, TUBA3E, TUBA3C, TUBB4A, TUBA4A, TUBB3, TUBB6, TUBB8, TUBA1B, TUBB4B, TUBA1A, TUBB2A, TUBB1, TUBB, ATXN2, IDH1, AR
